Organism: Homo sapiens
Source: Harmonizome
Gene-disease associations curated from genetic association studies

critical illness; sepsis; systemic infection; wounds and injuries: CD14, IL10, IL4R, TNF
  disease cluster belonging to disease group immune (Genetic Association Database)
arthritis, rheumatoid; cardiovascular diseases; rheumatoid arthritis: MBL2
  disease cluster belonging to disease group cardiovascular (Genetic Association Database)
fanconi anemia: FANCA
  A congenital hypoplastic anemia characterized by progressive pancytopenia with bone marrow failure, variable congenital malformations and predisposition to develop hematological or solid tumors. It is a result of a genetic defect in a cluster of proteins responsible for DNA repair. (Human Disease Ontology, DOID_13636)
obesity; metabolic syndrome: LEPR, MC4R, POMC
  disease cluster belonging to disease group metabolic (Genetic Association Database)
bone density; fractures: CALCR, COL1A1, CYP19A1, ESR1, TNFRSF11B, VDR
  disease cluster belonging to disease group metabolic (Genetic Association Database)
allograft dysfunction: ACE
  disease cluster belonging to disease group unknown (Genetic Association Database)
gastroesophageal cancer: CCND1
  disease cluster belonging to disease group cancer (Genetic Association Database)
dermatomycoses; postoperative complications; precancerous conditions; skin diseases, bacterial; skin diseases, viral; skin neoplasms: TP53
  disease cluster belonging to disease group immune (Genetic Association Database)
chronic renal failure; diabetes mellitus, insulin-dependent; diabetes mellitus, type 1; diabetic nephropathies; diabetic nephropathy; diabetic retinopathy; kidney failure, chronic: PVT1
  disease cluster belonging to disease group unknown (Genetic Association Database)
zinc; lead toxicity; height; weight: VDR
  disease cluster belonging to disease group metabolic (Genetic Association Database)
hematologic neoplasms; myeloproliferative disorders: JAK2
  disease cluster belonging to disease group cancer (Genetic Association Database)
abdominal pain; dyspepsia; helicobacter infections: PTGS1
  disease cluster belonging to disease group developmental (Genetic Association Database)
child nutrition disorders; cystic fibrosis; pseudomonas infections; respiratory tract infections: CFTR
  disease cluster belonging to disease group unknown (Genetic Association Database)
renal insufficiency; thrombophilia: CYP2C9, VKORC1
  disease cluster belonging to disease group renal (Genetic Association Database)
carcinoma, squamous cell; cervical intraepithelial neoplasia; papillomavirus infections; uterine cervical neoplasms: HLA-DQB1, HLA-DRB1
  disease cluster belonging to disease group cancer (Genetic Association Database)
hepatitis c viral load: HLA-DQB1, HLA-DRB1
  disease cluster belonging to disease group infection (Genetic Association Database)
myocardial infarction; stroke; venous thrombosis: F5
  disease cluster belonging to disease group cardiovascular (Genetic Association Database)
multiple organ failure; sepsis; systemic infection; wounds and injuries: TLR4
  disease cluster belonging to disease group infection (Genetic Association Database)
cadaver; kidney failure, chronic: CRP
  disease cluster belonging to disease group unknown (Genetic Association Database)
glucosephosphate dehydrogenase deficiency; hemoglobinuria; syndrome: G6PD
  disease cluster belonging to disease group unknown (Genetic Association Database)
efavirenz toxicity; nevirapine toxicity: CYP2B6
  disease cluster belonging to disease group pharmacogenomic (Genetic Association Database)
carcinoma, hepatocellular; hepatitis b; hepatitis c; liver neoplasms: ERCC2, TNF
  disease cluster belonging to disease group cancer (Genetic Association Database)
malaria, falciparum; placenta diseases; pregnancy complications, parasitic: CHST11, CHST12, CHST13
  disease cluster belonging to disease group infection (Genetic Association Database)
carcinoma, non-small-cell lung; exanthema; lung neoplasms: EGFR
  disease cluster belonging to disease group cancer (Genetic Association Database)
alzheimer's disease/coronary artery disease: PON1
  disease cluster belonging to disease group neurological (Genetic Association Database)
fasting insulin-related traits: GCKR, IGF1
  A fasting blood insulin measurement is a measurement of insulin in the blood at a predetermined point after the patient has fasted (Experimental Factor Ontology, EFO_0004466)
autoimmune diseases; celiac disease; diabetes mellitus, type 1; endocrine system diseases: CTLA4
  disease cluster belonging to disease group immune (Genetic Association Database)
premature coronary artery disease: LPL
abnormal splicing: PTPRC
  disease cluster belonging to disease group other (Genetic Association Database)
mercury poisoning, nervous system: SLC6A4

Collection: GAD Gene-Disease Associations
